Organism: Homo sapiens
Source: Enrichr library ARCHS4 Tissues
Set type: genes most highly and specifically expressed in a cell line or tissue across uniformly processed public RNA-seq samples
Resource: http://amp.pharm.mssm.edu/archs4

Genes (2316):
THSD1, ZFYVE19, TPM3P6, RAD51AP1, IGHV3-36, CDC42EP1, MTATP6P1, MARK1, DDX3Y, MED31, SYCE3, CHCHD4, UBE2CP4, EEF1A1P31, H3P36, SLC6A10P, MTCO1P24, NEPNP, PTGR3, SSX2B, KLK8, TULP2, CENPH, RFPL4B, MTCO3P22,
RHEBL1, EPO, PRAMEF1, ATP5F1AP3, PPY, RPS15AP12, CTAG2, DNAJC25, EPHX4, SLCO4C1, OOSP1, HEY2, H2BC8, CBLN1, CEP85L, VN1R85P, ARR3, TRIM54, RAD54L, FOXD2, LYAR, DPPA3, ADCY10, PPM1E, EGLN3,
TUBA1C, CCNB2, SSX5, IL13RA2, TAF4B, CGB7, ZNF200, EDARADD, DDX49, PABPC1P10, FAM197Y6, VRTN, TAF12, CENPF, ZNF724, AURKC, ZNF728, FIGLA, RPL23AP25, APOC1, EIF1P7, ZNF670, MASP2, EIF4EBP3, SYCP3,
ANKRD26P1, SYNGR3, ASMT, CLDN19, CDH3, CLEC4C, RPS7P15, SCML2P1, WFDC2, JMY, SLC16A6, SSX1, LIN28A, LYPD4, RPS4XP18, ANKRD20A9P, RPSAP7, UBTFL9, KRTAP21-1, GPR143, DPH3, PHF5A, PTPN21, ZNF732, HILPDA,
HMGB1P10, MTATP6P3, SEPTIN7P8, MYO1H, NATD1, MYADML, BRIX1, TLCD1, ARHGAP8, HKDC1, MLNR, MAD2L1, TGM7, TRIM60P17, SLCO1B7, PSMC1P11, CCDC148, RPL7P16, ZNF669, TRIM51EP, RPL8P2, PPARGC1B, RAD1P1, SLC35F2, RPSAP61,
FOXN4, PDCD2L, RPP25, UBE2C, ZSCAN21, PLPP2, OVOL2, WRAP53, H2AZ1, HNRNPDP1, C13orf42, CCIN, UBTD1, PCDHB19P, CCDC146, ARMC2, ZNF691, CENPA, GKAP1, TAF1A, CCNB1, ZBBX, CDC25B, CENPW, RNPS1P1,
PHF13, EGFLAM, PDF, SPIC, FDX2, ZNF815P, DPEP1, XAGE5, SLC7A2, TP53TG3C, RPS26P47, HUS1B, RPL7AP34, DNAJB5P1, MISFA, PABPC1P1, PRELID3BP6, MEIOB, COL6A4P1, RPL7AP57, MARK2P9, BNIP3P30, TMED11P, SF3A3P1, PPIAP16,
TPRXL, TEX15, CLDN22, XKRX, H1-6, ZUP1, NPM1P48, MED19, TUBA4B, ANP32BP3, HIGD2B, R3HDML, RPS6P21, RNASEH1, MERTK, PTF1A, PLK1, RPS3AP6, MTND1P15, PPY2P, ZNF668, CXADRP2, A4GALT, HNRNPCP2, RPL24P8,
DBIP2, ETV4, HIC2, HYLS1, ZNF816-ZNF321P, NR5A2, NAALADL2, DEPDC1B, SLC44A3-AS1, SKA3, DDX11L2, POLR1E, BAMBI, CLEC4D, MTCO1P45, SNAI1P1, TDH, KIF18A, SLC44A4, EFNB3, ZNF679, OR2B2, NIP7P2, RUMY1, RPSAP47,
POC1A, ACP4, MTND2P9, TRIM51BP, TPT1P9, NEK2, ZNF443, METTL4, GFY, GRAMD2A, STEAP1, DLX2, RPSAP76, DIAPH3, PPAN, DNAH3, ZFP91-CNTF, PPIAP19, SLC38A8, SLC5A5, HOXC13, MTRNR2L7, CCNA2, CTSL3P, OOEP,
ZNF30, FKBP6, RFK, ASPM, POU5F1, OR7A5, COX4I2, H2AZP4, LRIG3, EEF1A1P34, FRG2, VWC2, RAB42, DBIL5P, SLC22A13, TUBBP5, ALDOAP1, SNX24, CDCA4, LGMNP1, ZNF613, RPS15AP10, MSL3B, NAALAD2, NSUN5,
CTRB1, GPR4, TAS2R39, MTND2P38, PAK1IP1, RPL36AP48, RPL7AP38, MAGEA2, NCAPD2P1, YBX1P2, STRA8, CDC20, RAD51, SERBP1P5, MAGEA8, CGNL1, RPL5P1, PPP1R2C, LHX2, CXXC1P1, PSORS1C2, RPS19P1, ADH6, MTND1P2, HAVCR1,
PIK3C2G, DCAF4L2, BAK1P2, NPM1P39, RPS20P35, ZNF212, H4C8, RPL10L, WDCP, ARSI, DCLRE1B, RFPL3, AMOT, TM4SF5, TUBB4BP2, HENMT1, CRB1, CELA3A, ZNF229, PDXP, PPP1R3B, RPL3L, PPIAP30, BTG4, GPAT3,
PRPF38AP2, HIPK4, RBAK-RBAKDN, YY1, PYY, SNUPN, MYCN, GEMIN8P4, LDHAP3, CHRNA5, KRTAP4-1, RASGEF1A, NMRK2, MS4A4E, TMED7-TICAM2, KITLG, MYCL, DTL, OR51I1, KIF9, HSD17B6, RPSAP21, HNRNPUP1, BAGE2, HAUS6P3,
THBS4, PIWIL3, CCDC126, MTCO1P53, PHF21B, ZNF214, H4C9, TCF15, MTND5P19, BTBD18, CDCA8, STK31, EFNA4, NACA2, PA2G4P4, CALB1, POP7, VN1R110P, PHF2P2, RPS7P11, ANKRD37, MTND4P26, MTATP6P27, RPS3AP54, DUSP14,
CPSF4L, H3P4, GSTA3, HS3ST6, SCYL3, FAM218A, PHEX, ZNF416, OR7E12P, FAM222B, CELA3B, RPS7P4, SERPINB5, NRBF2P2, TBR1, RPL39P40, ABHD17C, PLCZ1, TTC9C, MTCYBP16, SHB, GAGE2E, SIX3, POTEE, OXSM,
CHEK2P2, SOHLH2, UBXN8, HMGB1P20, ERC2, TMEM37, PPP1R14A, CCDC116, DEPDC7, NGEF, MT-ND1, RYR1, FAM90A24, NPM1P41, SCML2, HMGN1P14, PRRT1, TERT, GTSF1, GCAT, HHLA2, PIWIL2, WNT10B, LARP4P, TBPL2,
VN2R19P, PLEK2, SH2D4A, DPRXP3, SETP21, RPS10P28, NXF2B, KPNA7, CDR2, STK33P1, ZNF132, SLITRK2, RPL7L1P8, POTEF, B3GNT7, TDRD1, MTND2P28, LATS2, TSPAN16, PHB1P1, HNRNPCL4, CBX3P1, WDHD1, RPL29P22, CAB39L,
RANP5, PASD1, EMC6, TMC7, TRAIP, RPL22P19, ACCSL, SLC6A19, PDCL3, MTCO1P2, EEF1DP4, MTCO1P42, GRPEL1, CIMIP2A, ARHGEF33, HOXB9, FAM90A17, MCIDAS, SALL4, GTSE1, TUBB8P9, LHB, MRPL12, NTF4, HORMAD2,
RNF19B, SCGB3A2, DNAH10, CFAP47, PAPOLB, CENPQ, NUBPL, SINHCAFP2, PANX1, YWHAEP1, SETP3, SPINK5, HMGB1P13, CCNYL1, RPL13AP5, TRIM43CP, TEX19, H3P16, RPUSD2, H2BP2, PLD2, EPHX3, FUNDC1, H2AZP3, IGHE,
ZIM3, TSFM, ZNF689, HMMR, NPIPB15, SNX5P1, TAF5, PAGE4, NPM1P50, FUT3, ZP1, RGL3, MKRN6P, RRM2P3, TPT1P10, CRLF1, GINS3, TRIM49D1, STXBP6, CREM, MON1A, DNMT3L, CBY2, OFD1P6Y, RPRML,
TUFMP1, RSPO2, ANKRD20A8P, TFAMP1, GBX2, SLC25A24P1, TBPL1, RPL4P6, SLC35E4, BMP4, RGS8, AK7, CLPB, SPDL1, DEFB122, RTN4IP1, TENT5B, RPL6P30, SLC2A7, MRAP, NBPF20, ATG3, CCL26, HASPIN, CGB1,
GRB7, C1QBPP2, DRD5P1, OR52D1, TCL1B, CLSPN, SPMIP11, TP53TG3F, NOG, SKOR1, SETP14, CAB39P1, TIMD4, ABCC6P1, PDCL3P3, TBX3, TRIM49D2, TPT1P2, NPM1P46, TMEM70, DLX6, MKRN4P, PAGE2, CPNE9, NLE1,
FLT4, TCF24, TOPAZ1, MRM3, HTATSF1P1, SVOPL, DHH, YTHDF2P1, KAT7, INSM2, NOC2LP1, TRIM53BP, BLACE, CYP26A1, NCAPH, SYS1, OIP5, TESK2, NPM1P36, IZUMO1R, PRORSD1P, RNF113A, NUP35, GNAT2, DPRXP4,
LDHAP7, RPLP0P11, IRX5, CPED1, ACRV1, NIP7, MTND6P3, MISP, ARHGAP11A, HJURP, PRR19, ZFR2, SSX2, ZNF593, RPS2P55, TRIM43, CAND2, CXADR, CYP2S1, SP8, RPL29P3, CLP1, MTND2P32, MTCL1, CCDC51,
RPS12P26, MIP, SCARA5, ZNF215, RPS2P2, ZAR1L, PAX2, GDF3, ZNF600, UTP3, NANOG, NLRC4, SUPT20HL1, ACTL8, HERC2P4, ODAD2P1, TRIML1, TMEM247, RPL6P29, MTND4P10, DNA2, EIF4E1B, GCK, ZNF823, MYBL2,
ZNF232, SRSF12, RPL6P25, PTCHD3, RPS3AP46, LHX8, NUSAP1, MTRNR2L6, DPPA3P1, PKMYT1, BIK, SLC2A3, NOL10, PDCL2, HNRNPA1P21, PSG2, IMPDH1P4, CTNS, AK4P1, NACAP7, VSX2, POP1, ZNF93, CSAG2, RBM46,
CNFN, RFPL1, KLF17, RIPK4, FOXE3, PTTG1, PGA4, GNA14, PRDM13, CYCSP55, CGB3, RAPGEF4, CCNE1, NEK2P4, ADAD2, SLC10A5P1, RPL5P33, TKTL1, YBEY, EIF2S2, PRSS41, SMOX, MTRNR2L13, FTLP14, HMGN2P34,
MTND4P16, ZIK1, H3C8, RPL4P5, DHDH, BRDT, C1orf50, CSAG1, ZNF560, KRTAP5-4, TEX11, NPM1P32, NPM1P27, CCNA1, VAX1, CDH24, EIF4EBP2P2, MTRNR2L5, SGO2, ZNF534, PRPF38AP1, GOLGA2P8, ELOVL3, TMEM126A, RRH,
NXF2, ZNF57, C1GALT1C1L, RPS7P5, RPS16P8, ITPKA, RPL12P6, METTL1, RGPD4, ING2, TPT1P1, SLC28A3, TRIM61, TTK, CHRNA3, RPSAP54, RNF25, MFAP3L, ATP5PBP3, CLDN7, SSX6P, BTLA, DDX11L5, EIF4BP8, DNAJC15,
CLUHP4, RARRES2, ZNF840P, PDCD5P1, NBEAP3, FKBPL, OR2B8, CLDN6, ANKRD62, PPP1R14BP2, SACK1D, VCX, MSX2, PRR23C, STAB2, PROSER2, CTSLP1, CYP2F1, ZNF511-PRAP1, ANKRD26P3, RPS10P3, AK4P3, PENK, SLC6A8, LDHA,
TMEM51, HHLA1, RPS8P3, SSX4B, OR51B5, RPL26P19, TGFBR3L, UTP15, CENPS, ALOX15, KLRG2, HMX2, RPL6P7, CCDC86, TUBA3C, MTFR1, RAB15, RAC1P5, TMEM74B, ACTR5, CSH2, HNRNPCL2, HOXA4, TRMT10A, NODAL,
ZFYVE1, SAC3D1, FBXO36P1, UBTFL5, BSPRY, KCNN2, ZNF77, RFC3, FXYD4, RPLP1P6, RHPN2, PHOSPHO1, CHIAP3, VCF1, FMO2, PARP16, SYCE1, FAM90A20, BPIFC, TMEM186, PPM1N, NEFH, BCS1L, DNAH12, ZNF849P,
PGAM5P1, NLRP9, EIF2S2P2, RPL29P11, ESRRB, NPM1P5, MAPRE1P1, VN1R5, DRD5P2, RNF216P1, NPM1P35, DNASE2B, ALG1L1P, MTND6P22, SHF, CORT, HTR3C, SPG7, RPL13AP25, FHIP1A, UCMA, LHFPL3, NKX2-5, TRIM71, EIF4BP9,
SULT2B1, MTND1P8, TBCC, PSPHP1, GPR158, MTND1P22, AXDND1, GRAPL, RPL19P20, CASP6, RPF1, ALG1L15P, GABRA6, METTL18, GRP, OR10A4, MEIOSIN, MIOXP1, NPM1P38, SYTL5, ATG9B, KHDRBS3, EEF1GP3, ATG5, RPSAP13,
SAAL1, ARMC7, ZFP69B, NANOGNB, NPM1P51, MTND4LP5, RPSAP32, UBTFL6, GLYAT, MED15P9, PKD1L3, CTSV, GATA3, TMEM74, RLN3, YPEL2, MYL12BP1, DDX11L16, TRIML2, MBLAC1, SP5, PUDPP2, RNASEH1P2, CDKL4, UBE2CP3,
BPIFB4, GUSBP6, OVCA2, GNGT1, CSPG5, SPATA2, MTND2P8, RPLP0P7, FOLH1B, ABHD12B, LDHC, RPL18P13, LYARP1, PLBD1, NOC2LP2, CSAG3, TRIM60P14, TBCE, KHDC3L, PTRH2, SLC22A20P, RNF2P1, CYP11A1, RHOQP1, RPS12P21,
H1-1, WDR43, RPL14P3, BNIP3P15, FTH1P3, KPTN, PABPN1L, CNBD1, TEAD4, RBPJL, RPS3AP26, CABP7, RSPH10B, H2BC9, CCDC77, ZNF257, AP1M2, ARPC3P1, CNTN6, ADORA2B, ZMAT5, TEX13D, TAS1R1, FRG2B, CFAP53,
RRP9, KLF11, PRR23D2, UBE2U, TIMM8A, PPP1R8, IGLL3P, SMC1B, ZNF80, MAGEA4, NPIPB6, TRIM64B, PRPH2, MTCYBP19, GJD2, KRT10-AS1, TENT5D, DSCC1, JAGN1, MNS1, CRP, PMM1, IL17D, TPT1P5, BAK1,
MCM10, KIF23, RPS20P32, ST13P12, MTCYBP18, KIF2C, CAPNS2, ZNF595, SLC22A14, RPL19P11, DUXB, FTCD, RPSAP1, LAD1, BAIAP2L2, SETP7, NPM1P21, SPINK7, SYCP2L, H2BC18, NPM1P31, RAP1BP3, PKD1L1, RBMXP2, RAB43P1,
ZNF280B, MEIKIN, RPL5P7, BZW1P2, SASS6, RPL6P27, DRC10, RPL32P29, SIX2, ANKRD18CP, RERGL, TSPYL6, PHOX2B, ZBED8L, MPC1L, TCL1A, OR9Q1, RHOXF2, NLRP5, RIIAD1, TRIM43B, CHRM5, TPRX1, HOXB6, COX6A1P2,
SDAD1P2, TPT1P12, MTND4LP30, NOP16, POLK, RBMXL2, PDCL3P6, GTF3AP1, NPM1P13, ZNF486, ABTB2, SESN2, MTND2P16, PIP5K1B, CCDC34, GSC, TICRR, YRDC, SURF2, RCC2P6, PUS3, GJA1, MTND5P9, RPL23AP32, LAMA1,
CTAG1A, ENPP7P4, OVOL1, MTND2P5, MTND4P24, PHLDA2, LSM10, BATF2, ZNF17, CKAP2L, PRR13P2, PLAAT5, RIOK1, HDHD3, ZNF680P1, PEX12, HMGB1P28, DLEU7, PHB1P11, RPL38P3, TRIM64, IL1RAPL2, KLK10, FBP2, MTND2P29,
HNRNPCP9, SHCBP1, NUDT4P2, SHISA2, ORC1, H3C9P, H2AZP1, KDM4D, PTP4A2P1, TUBB8P6, MTMR14, PKHD1, NFKBIL1, RPL23AP28, DLGAP5, SETP22, BTN1A1, RPL6P21, ZFAND2A, CT45A10, H2BC12, RSPH10B2, TPT1P3, GUSBP1, CLPS,
ZNF597, NR2E1, TPT1P6, RIBC2, TRIM50, IER3, RNF125, SHD, FGFR3, CELA1, DEPTOR, ANKRD20A17P, OR7E46P, MTCO1P55, GABARAPL1, MAP7D2, ZNF541, M1AP, MTND4P6, GPX1P2, DNAAF4, MARCHF11, BZW1P1, KCNK5, CCDC110,
CTSLP6, CT45A5, SERTAD4, RAD54B, TIGAR, MRGPRX3, ZNF676, SERTAD3, PRTN3, PCP4L1, HABP2, AKAP17BP, HDGFL1, VPS37C, DAP3P1, CFAP58, EIF4BP6, SYCP2, ANKRD20A1, TRIM75, SPRED2, CNBD2, NCOR1P1, EBLN1, TAF7L,
SPDYC, EEF1A1P2, RPS13P2, HOXD1, OCM, FAM222A, MRRFP1, TMPOP1, ERBB4, TGS1, MAGEB3, INSM1, HOXC12, ECEL1P1, TK1, POLR1G, RPL19P18, ULK4, RTP1, FANCE, ALPL, OTX1, GAL, MTCO1P22, CCNE2,
CDCA2, ZNF890P, GPATCH3, STK32B, RRS1, PTGDR2, CCDC197, MSMB, ZAN, SYT2, METTL21A, NF1P8, HOXB7, ZRSR2P1, ALKBH1, NKD2, MTIF2, GATA6, AACSP1, CDCA5, DPRX, RTP3, SLC25A52, NGDN, PKHD1L1,
NPIPB1P, MPV17L2, RPL10P5, ZNF90, GRPEL2, RPSAP66, CENPE, KAAG1, MTND5P6, NXT1, CCDC144NL, NYX, TRIM51, ZNF487, SOX2, ALPP, KIF15, ZNF501, BHLHE22, ZFP57, SLC6A5, R3HDM2P2, RPL7P42, CEP55, RPS5,
AKAP14, FMR1NB, ZNF876P, DHFRP1, PBK, RPL29P14, GCM2, RPL23AP8, LINGO2, ZNF716, APOL5, TFAP2C, WDR47, SLC35G3, DDIT3, ZNF581, ALOXE3, GREB1L, RPSAP31, HMGB1P24, RNF212B, RBM24, ZNF174, HOXA1, IL17B,
FLVCR2, TPTE, BCL2L12, TTC39DP, TLE6, CENPS-CORT, BNIP3P13, NAIF1, PABPC1P2, CHCHD2P2, DEFB124, PGBD3, RPL5P31, PPP1R14D, TROAP, GDF9, NEUROG3, RBPMS2P1, PA2G4P1, GARIN5A, ATF4P1, SPINT1, MTND5P27, RPS4XP3, NIF3L1,
MTND4P35, RPS24P17, IL20RB, CHST8, ART5, RPL9P7, YBX2, FUT4, HNRNPA1P7, RPL12P17, CENPN, ZNF473, RPRM, KRT27, RPL12P25, NPM1P24, ZNF729, TSKS, HSF5, LRRC38, DDX4, SMIM13, MRM1, XRCC6P4, HEXIM2,
FAM133A, TNNI3, B9D2, TOE1, DENND10P1, HNRNPA1P2, PITX1, NPM1P8, TPK1, RACGAP1, AEN, NUTF2P2, ZNF847P, AMD1P2, KIF26A, SUN3, BTF3L4P1, TP53TG3D, CCDC62, CCT6P4, FAM151A, OR8G5, UBE2SP2, OGFOD2, NHP2P2,
SYNGR4, NPM1P11, RPL12P13, HBE1, HES2, GPRC5D, TAFA4, FASTKD5, NPB, ATF3, TUBB8, CCL15, OR10AH1P, MALSU1, CDC25C, MTND5P13, FAM90A12, PGAP2, WFDC6, IQCJ, GTF2F2, PARP2, RPL14P5, HLA-DPA3, RPS20P2,
SOAT2, OSR2, DNAI7, MFSD2A, ITPRID1, CHCHD2P8, AFG2B, CDK4P1, ZNF408, ATG101, PDCL3P5, BMS1P8, PMPCAP1, TIGD2, SEC61A2, POTEG, NT5CP2, DPH2, H3C12, RPSAP43, CLEC2L, COL9A3, PRKD2, MTND2P13, E2F8,
RPS24P8, NPTX2, ANKRD30A, PADI6, THAP11, SPATA31C2, PPIL1, CILP, NPM1P4, TP53TG3, TBCAP3, SSX4, ZNF157, KHDC1L, PPIAP14, TSSC2, NPIPB9, SACK1B, CHRNA10, IL34, PLK4, ATP8B1, MYH15, CYCSP28, CASQ1,
ZAR1, LRRC37A11P, RPSAP63, POMZP3, PGBD4P3, RPL26L1, RPS10P2, CLEC6A, TUBB8P7, FOXR1, PHOX2A, PWWP2AP1, AMHR2, PPIAP26, PITX2, IFIT1P1, ATP1B2, SOX30, KHDC1, PIWIL1, OR3A2, RPSAP39, KRT18P61, GFOD1, SLC4A11,
ATP5PBP7, ZNF625-ZNF20, POLR3F, GAGE10, PRAME, KRABD1, ZNF492, ELL3, SMURF2P1, MARS2, GVINP2, PNLDC1, NUTM1, SLC17A8, POU4F1, CPEB1, BNIP3P17, RHOXF2B, CAPN13, CDC45, CDK7, TRPC6P1, TFCP2L1, RPL26P30, DPPA3P2,
STX11, ENOX1, TMEM92, HOXC9, VCX3B, HJV, TMEM191B, SERBP1P6, RPL21P6, NLRP14, SNX16, PRAMEF19, RPS20, ZNF394, RPLP2P1, RPL12P21, TUBB8P11, ZNF280A, COX8C, BORA, IQUB, FAM169A, DLK2, RPL24P4, RPSAP6,
SPAG11B, RPS20P14, PBX4, TCHH, ACOT4, LIN28B, OBI1, RFPL2, ZNF584, MTND2P31, ATF4P4, RPL15P1, NLRP4, MFAP1, RPS26P54, CHST4, REC114, TMEM158, NPM1P12, RPL21P13, NECTIN4, RGPD3, L1TD1, NCAPG, CYTH3,
CCDC15, NEFHP1, CFAP57, PPEF1, TPT1P7, SUMO2P17, NGB, RPLP0P6, PRTG, ELANE, MASTL, USP2, MARCKSL1P2, POLR3G, FAM90A26, TEFM, FANCM, SERBP1P1, ZNF705A, KCNV2, ZSCAN5A, IGLCOR22-1, SIX4, HMGB1P26, ADCK1,
FOXI3, DBF4, AVPI1, NPM1P10, ZNF565, ISCA1P1, LARP1B, WDR5, FOXD3, H2AC10P, LZIC, RPS7P3, NPIPB7, MTND2P24, MYRFL, AJUBA, E4F1, TAF3, RUMY3, PCDHB5, ESRP1, WDR4, TAF13, KRT18P12, OTX2,
RPL12P41, MTND1P32, ZSCAN4, ZNF675, TIMM8AP1, DRC11, TUBB4BP7, ESPL1, ATP23, CATSPERT, TMC3, NPM1P42, RNF183, TRPC7, WEE2, ZNF296, LDHAP5, RPSAP15, MYOG, BORCS6, MAFIP, RPL35P1, ZNF165, MLF1, PCGF6,
MAGEA12, EFCAB10, FAM86JP, NOB1, EMILIN3, SPATA22, ILF2P1, ATP1B3P1, KLF16, GOLGA2P9, SLC25A19, SPSB2, GALNTL6, SLC25A3P1, PPP1R2B, MANSC4, KLKP1, TIMM50, AMY1B, GRIN2D, RPL29P2, RGS17P1, ZNF444P1, USH2A, TULP3,
MND1, GINS2, FAUP1, H3-7, TPX2, SRM, RPL12P32, H2AC17, ZNF736P9Y, OFCC1, USP43, MTND5P12, PDE8B, TMEM200C, RPL29P12, INPP5J, ATF4P2, NUFIP1, ACER2, H1-8, BRF2, ANKRD55, ZBTB9, SNAPC2, TUBB8P8,
NPM1P6, DNAJB1P1, KDF1, WBP1LP2, SEZ6, GPM6B, RPL19P21, ALPG, CCDC38, EIF3FP3, GUSBP8, AURKB, ZNF114, MTATP6P2, SEPTIN12, EVX2, SYN3, FGF8, RPF2P1, NHP2P1, IRX3, RNF113B, ZNF208, E2F6, EN1,
SYS1-DBNDD2, TPT1P14, EXOSC4, THAP1, RPS23P1, MT-ND2, POTEI, ACTBP14, DAZL, HDC, HOXB8, PPIAP29, LHX6, RPS6P22, HBEGF, ZNF749, SSMEM1, MTND2P21, TPT1P11, FBXO5, EIF5P1, PAX9, ELOCP21, CFAP210, VMO1,
MANEAL, BCLAF1P2, ADM, LRR1, NLRP11, GMNN, RPL4P4, KRT8P10, TERF1P2, CSH1, SLC16A1, PSPC1, MRPS23, H1-7, S100Z, HNRNPABP1, CRB3, ARGFX, RPS5P3, HMGB1P29, HMGB1P9, ZP3, DLL3, SERTAD1, SALL3,
MAJIN, FAM228A, BOLA1, DUXA, ANKRD30BP3, ADAMTSL5, HEATR9, VN1R96P, CCDC178, NF1P9, TP53TG3B, ERICH5, CCDC73, TUBB8B, TIGD7, SMG1P7, ZNF878, BATF3, PALM3, ZNF845, RPS2P35, NPM1P37, RPSAP29, TLE1P1, CCK,
DCDC2, PRPH, MTCYBP7, TSGA10, DDX31, TPT1P13, SENP3-EIF4A1, ALOX15P2, TMEM191A, RPS2P52, CGREF1, ATG2A, TPT1P4, SCAND3, RPS7P14, RPS17P14, SPMIP9, FSTL4, TRIM49, ZNF578, OR4F3, CLRN1, EDA, EEF1A1P21, BHMT,
TRIM51FP, KCNH5, SPR, DCAF4L1, RPS26P6, FOXH1, CPN1, PRR23D1, FAM178B, SAXO1, POLR2MP1, DBF4P1, HSF2BP, GET1P1, NT5CP1, NOL9, RPSAP42, SNAI1, MTCO1P6, NRBF2P3, DDIAS, OR51K1P, C2CD3, UBTFL8, NBEAP1,
ARL4D, BRMS1L, UBBP5, RPS4XP4, ATF4P3, CDT1, ZNF682, HNRNPCL1, EIF4BP4, CLC, PLVAP, DDX43, ARG2, CPA1, RPL7P60, FBXL22, RNASEH1P1, RPL7AP15, NUFIP1P1, KIFC1, STXBP5L, PRSS54, HOXC10, MAEL, PARS2,
TDRD6, SLC34A2, MUC16, LGALS4, RANP1, MED6, SERBP1P3, HSPA8P6, KLF5, RRM2, HORMAD1, HNRNPA1P32, CILP2, CDC42EP2, CDA, LRRC4, JPH3, SLC25A31, PGDP1, SMCO1, TECTA, TTC23L, HNRNPA1P10, MIS18A, PPRC1,
POU5F1P6, TIPIN, ZNF576, ZNF34, RPS24P13, ZSCAN5C, SPESP1, UBE2SP1, KCNK1, TUBAP1, HNRNPA1P72, FAM162B, MTND1P9, HLA-DRB9, DPPA5P4, ENTREP1, SP6, ISL2, RPP40, RABIF, UBE2S, VN1R93P, NLRP2, GLULP4, RPL26P3,
RPL12P4, HMGN1P28, NEFM, OR2B6, HNF4A, SLX9, SULT1A4, COL19A1, ZNF311, NALF2, EEF1A1P26, ORC6, ZIM2, SSX3, B3GNT4, OR2W6P, KLK11, PARD3, ZYG11A, TUBB3P1, JPT1, BARX1, POMC, POLR3B, RPL29P30,
IGHV1OR15-6, HPDL, RFPL3S, CTRB2, RPSAP10, MTFR2, UBE2T, RPL13AP7, TRIM60P19, KRT18P33, NUDT4B, H3P12, PRDM14, VN1R87P, REM1, SLC6A21P, RNASE10, KRT8P36, BACH2, DDX11L9, RPS2P7, SPSB4, RPSAP2, MUC3A, APOC1P1,
ZNF723, EXO1, MTCO1P3, ZNF705EP, KCTD9P6, CDIPTOSP, RPS7P6, RPL5P35, TINCR, RPL7AP6, RTBDN, KDM4E, PRSS22, RSPO1, PCDHB3, MTND5P10, CDC6, ZNF816, TOX2, GTF2A1L, ZNF622, ZNF209P, AIF1L, PINX1, ANKRD20A7P,
GPANK1, ZPBP, KCNQ4, MTCO1P14, NPM2, TFAP2D, CAMK2N2, PRELID3BP4, UBBP3, RPL23P2, H3-5, LIM2, MNX1, RPL23AP7, AMDHD1, ANKRD62P1, HNRNPDLP4, CBX2, DLX1, MED12L, PRAMEF17, EIF2S2P3, TREHP1, TNNT1, TTC27,
H2BC4, WDR25, SIAH1, RPS13, GIP, LRIT3, TUBA3E, RNF17, PRB3, KIF4A, EME1, ELOBP2, SLCO1B3, RPL7P23, RBMY2FP, ABCA17P, PA2G4P3, ZNF705D, SLC17A2, PABIR1, ANKRD20A11P, ZNF415, RPS2P4, SLC60A2P1, ZMYM1,
ECE2, NPM1P47, RNF39, CABYR, FAM186B, PRAP1, ABCF2P1, TRIM60, RAMACL, PTH2, GPS2P2, RPL19P13, ZNF98, FRAT2, RPL7AP31, SFTPD, HSPA8P15, EIF1P3, ZNF852, NUDT2, NEUROG1, CDC25A, MYOD1, PAGE5, ARL4AP2,
UBE2F-SCLY, FGF18, ZNF727, EID3, ZNF502, BCL2L10, FAR2P4, GPRC6A, HAS3, RPS15AP36, PRSS58, VTI1BP1, ETNPPL, HNRNPA1P8, RPL4P2, MTCO1P18, RSPH9, ADAD1, GPATCH4, MFN1, SPAG5, AUNIP, PHF23, NPM1P9, CCNP,
COL6A5, SAP18P3, ZNF485, MRLN, LDHAP1, C1QBP, FZD9, TUBB4A, DCDC2C, TMEM201, SUPT20HL2, KANK4, TTC4, TUBB7P, ZNF586, DUSP29, ODC1, GUCA1A, KLF4, RPS5P2, TFB2M, ZNF519P3, CCDC150P1, KLHL18, ANKRD20A2P,
MAGEB2, ANKRD20A4P, GAD1, NEK4P2, EXOSC3P1, PAGE2B, RPSAP46, OXT, RUMY4, TEX14, SUSD2, RBPMS2, TRPM6, PPIAP33, SLC25A5P5, KTI12, CCDC74BP1, IMPDH1, IMP3, TNPO1P2, SH2D4B, PDCL3P4, RPL7P9, PMFBP1, RPF2,
TRARG1, COX7B2, TVP23C-CDRT4, KIF20A, SIRT4, SGO1, IL23R, RRM2P2, RPL12P19, DCD, BCAS2P1, PCDH15, MTND6P4, TRIM6, DSCR8, RNF212, DDX28, C18ORF21, SLC52A3, DPPA5, ZNF730, PTENP1, PXT1, TPT1P8, TYW1B,
ALX1, MTCO1P15, OR7C1, LSM12P1, DHX40P1, PSORS1C1, TMPRSS15, IL1RAPL1, BTRC, TRIP13, CNGA1, KNSTRN, RDM1, ZNF79, HTR3E, MELK, POLRMTP1, MOSPD1, BEND3, CDS1, RPSAP51, RUMY2, WDR38, FNDC7, PRKRIP1,
RAB39A, SPMAP2, SLC22A2, RPSAP9, AQP11, DUX4L46, EMC9, FKBP1B, UBE2G1, RPL10AP6, IGF2BP1, GCHFR, GRIN2A, C11orf16, ZSCAN5B, DNAAF3, LIAS, PGA3, CHRNB3, GPHA2, EEF1A1P33, BRD7P2, F2RL1, SLC25A18, PITX3,
TMEM54, NPM1P22, RPSAP3, KPNA2, XRCC4, VTI1BP2, LYG2, AURKA, PNMA5, ODF4, RASIP1, EEF1GP4, TOR1B, RPSA2, DDI2, SOX15, ZNF705G, CXADRP3, NRBF2, KCNE2, ESRP2, DUSP18, MED26, RBM8B, SUMO2P20,
RPGRIP1, FAM86C1P, FAM9A, ILF2P2, RPL7P22, KLHL34, CIART, NRBF2P4, NUF2, SDHAF3, ZNF256, IGSF9, PCDHGA2, ASTL, LIN9, ZNHIT2, SOAT1, COL6A6, CCNQ, GIPC2, OR51B4, HNRNPA1P16, SMG8, RPL7AP33, FIGNL1,
ZP2, ZNF138, MS4A12, ZNF92, BYSL, MTND4P13, PDRG1, CCNO, HNRNPCP8, CYP2E1, TAFA3, LYSET, SHISA3, RPL18P11, FSBP, EPB41L4B, SLC25A24P2, TRMT112P3, LDHAP4, MRPL15, FANCB, VCX3A, CAMP, RBM44, CT55,
PLA2G4F, FOXG1, OCA2, TRMT61A, ABCA11P, DPPA2, SAA1, TMC1, AK4, PYY2, TFDP3, ASAH2, TUBB4AP1, RMND1, LARP1BP1, RPL14P1, ZNF547, ENO1P1, SLC16A9, MTND1P27, PRKCG, FUT6, RPL24P2, RPS4XP13, WDR53,
FRG2C, MORC1, NAA11, BUB1, H2BC12L, ABCA10, KLHL11, UGT2B7, TMPOP2, GABRP, STAC, NLRP7, PCDHB2, ABCF2, NBPF6, OTOGL, FBXW10B, RPL31P35, RPS15P9, RFPL4A, NOC4L, BAIAP2L1, SETSIP, SUGCT, GDPD1,
CDK1, FA2H, RPL6P12, TUBA3D, FOXE1, ZNF143, ITLN2, ERCC6L, MSRA, C1QL4, PPP1R2P2, RBP7, TXNL4B, SLC2A14, CHAC1, ATP6V1E1P1, RPS7P1, PGPEP1L, CNKSR1, H2BC11, ZFP42, BCL2L2-PABPN1, ZNF574, XRCC6P1, CHAF1A,
NIPAL1, ZMYND19, GAGE1, CSNK1A1P1, ZNF830, OR7M1P, OACYLP, CCDC27, RS1, SLC35G5, GSTA8P, RFPL4AL1, MBIP, HSFY3P, PRICKLE4, DCT

Gene set: MORULA
